Factor: CREB1 (cAMP responsive element binding protein 1) (part 8 of 10)
Species: Homo sapiens
Database: GTRD 20.06
Method: at least one ChIP-seq meta-cluster of the factor in the promoter, -1000 to +100 bp from the transcription start site

Bound genes, continued:
NAP1L3, NAP1L4, NAP1L6P, NAPA, NAPB, NAPEPLD, NAPG, NAPRT, NAPSB, NARF, NARF-AS2, NARS1, NARS2, NASP, NAT1, NAT10, NAT14, NAT16, NAT2, NAT8, NAT9, NATD1, NAV1, NAV2, NAV2-AS3,
NAV2-AS4, NAXD, NAXD-AS1, NAXE, NAXEP1, NBAS, NBDY, NBEA, NBEAL1, NBEAL2, NBEAP2, NBN, NBPF1, NBPF11, NBPF12, NBPF14, NBPF15, NBPF17P, NBPF19, NBPF25P, NBPF26, NBPF3, NBPF9, NBR1, NBR2,
NCALD, NCAM1, NCAM1-AS2, NCAM2, NCAN, NCAPD2, NCAPD2P1, NCAPD3, NCAPG, NCAPG2, NCAPGP2, NCAPH, NCAPH2, NCBP1, NCBP2, NCBP2AS2, NCBP2L, NCBP3, NCDN, NCEH1, NCF2, NCF4, NCF4-AS1, NCK1, NCK1-DT,
NCK2, NCKAP1, NCKAP1L, NCKAP5, NCKAP5L, NCKIPSD, NCLN, NCMAP, NCOA1, NCOA2, NCOA3, NCOA4, NCOA5, NCOA6, NCOA7, NCOA7-AS1, NCOR1, NCOR2, NCR3LG1, NCS1, NCSTN, NCSTNP1, NDC1, NDC80, NDE1,
NDEL1, NDFIP1, NDFIP2, NDFIP2-AS1, NDN, NDNF, NDOR1, NDP, NDP-AS1, NDRG1, NDRG2, NDRG3, NDRG4, NDST1, NDST2, NDST3, NDST4, NDUFA10, NDUFA11, NDUFA12, NDUFA13, NDUFA2, NDUFA3, NDUFA5, NDUFA6,
NDUFA6-DT, NDUFA7, NDUFA8, NDUFA9, NDUFA9P1, NDUFAB1, NDUFAF1, NDUFAF2, NDUFAF3, NDUFAF4, NDUFAF5, NDUFAF6, NDUFAF7, NDUFAF8, NDUFB1, NDUFB10, NDUFB11, NDUFB2, NDUFB2-AS1, NDUFB3, NDUFB4, NDUFB5, NDUFB6, NDUFB7, NDUFB8,
NDUFB9, NDUFB9P1, NDUFC1, NDUFC2, NDUFC2-KCTD14, NDUFS1, NDUFS2, NDUFS3, NDUFS4, NDUFS5, NDUFS6, NDUFS7, NDUFS8, NDUFV1, NDUFV1-DT, NDUFV2, NDUFV2-AS1, NDUFV3, NEAT1, NEB, NEBL, NECAB1, NECAB2, NECAB3, NECAP1,
NECAP2, NECTIN1, NECTIN2, NECTIN3, NECTIN4, NEDD1, NEDD4, NEDD4L, NEDD8, NEDD8-MDP1, NEDD9, NEFHP1, NEFHP2, NEFL, NEFM, NEGR1, NEIL1, NEIL2, NEIL3, NEK1, NEK10, NEK11, NEK2, NEK2-DT, NEK3,
NEK4, NEK4P2, NEK5, NEK6, NEK7, NEK8, NEK9, NELFA, NELFB, NELFCD, NELFE, NELL2, NEMF, NEMP1, NEMP2, NEMP2-DT, NENF, NEO1, NEPRO-AS1, NES, NET1, NETO1, NETO2, NEU1, NEU2,
NEU3, NEU4, NEURL1, NEURL1B, NEURL2, NEURL3, NEURL4, NEUROD2, NEUROD4, NEUROD6, NEUROG1, NEUROG2, NEUROG2-AS1, NEXN, NF1, NF1P6, NF2, NFASC, NFAT5, NFATC1, NFATC2, NFATC2IP, NFATC3, NFATC4, NFE2,
NFE2L1, NFE2L1-DT, NFE2L2, NFE2L3, NFIA, NFIA-AS1, NFIA-AS2, NFIB, NFIB-AS1, NFIC, NFIL3, NFILZ, NFIX, NFKB1, NFKB2, NFKBIA, NFKBIB, NFKBID, NFKBIE, NFKBIL1, NFKBIZ, NFRKB, NFS1, NFU1, NFX1,
NFXL1, NFYA, NFYB, NFYC, NGB, NGDN, NGEF, NGF-AS1, NGFR, NGLY1, NGRN, NHEJ1, NHERF1, NHERF2, NHLH2, NHLRC1, NHLRC2, NHLRC3, NHLRC4, NHP2, NHS, NHSL1, NHSL3, NIBAN1, NIBAN2,
NIBAN3, NICN1, NICOL1, NID1, NID2, NIF3L1, NIFK, NIFK-AS1, NIFKP2, NIM1K, NIN, NINJ1, NINJ2, NINJ2-AS1, NINL, NIP7, NIPA1, NIPA2, NIPAL1, NIPAL2, NIPAL3, NIPAL4, NIPBL, NIPSNAP1, NIPSNAP2,
NIPSNAP3A, NIPSNAP3B, NISCH, NIT1, NIT2, NKAIN1, NKAIN2, NKAIN3, NKAIN4, NKAP, NKAPD1, NKAPL, NKAPP1, NKD1, NKD2, NKILA, NKIRAS1, NKIRAS2, NKPD1, NKRF, NKTR, NKX2-1, NKX2-3, NKX2-5, NKX2-6,
NKX3-1, NKX3-2, NKX6-3, NLE1, NLGN1, NLGN2, NLGN4X, NLK, NLN, NLRC4, NLRC5, NLRP1, NLRP12, NLRP14, NLRP2, NLRP4, NLRP7, NLRP8, NLRX1, NMB, NMBR, NMD3, NME1, NME1-NME2, NME2,
NME3, NME4, NME5, NME6, NME7, NME9, NMNAT1, NMNAT2, NMNAT3, NMRAL1, NMRAL2P, NMRK1, NMT1, NMT2, NMTRS-TGA3-1, NMU, NMUR1, NNMT, NNT, NOA1, NOAZFP, NOB1, NOC2L, NOC2LP1, NOC3L,
NOC4L, NOCT, NOD1, NOD2, NODAL, NOG, NOL10, NOL11, NOL12, NOL3, NOL4, NOL4L, NOL4L-AS1, NOL4L-DT, NOL6, NOL7, NOL8, NOL9, NOLC1, NOM1, NOMO1, NOMO2, NOMO3, NONO, NOP10,
NOP14, NOP16, NOP2, NOP35P1, NOP53, NOP56, NOP58, NOP9, NOPCHAP1, NORAD, NOS1, NOS1AP, NOS3, NOSIP, NOSTRIN, NOTCH1, NOTCH2, NOTCH2NLA, NOTCH2P1, NOTCH3, NOTCH4, NOTUM, NOVA1, NOVA1-DT, NOVA2,
NOX4, NOX4P1, NOX5, NOXA1, NOXO1, NPAS1, NPAS2, NPAS3, NPAS4, NPAT, NPB, NPBWR2, NPC1, NPC1L1, NPC2, NPDC1, NPEPPS, NPEPPSP1, NPFFR1, NPFFR2, NPHP1, NPHP3, NPHP3-ACAD11, NPHP3-AS1, NPHP4,
NPHS1, NPIPB2, NPL, NPLOC4, NPM1, NPM2, NPM3, NPNT, NPPA-AS1, NPPB, NPPC, NPR1, NPR3, NPRL2, NPRL3, NPSR1-AS1, NPTN, NPTX1, NPTX2, NPTXR, NPW, NPY, NPY1R, NPY5R, NPY6R,
NQO1, NQO1-AS1, NQO1-DT, NQO2, NQO2-AS1, NR0B1, NR0B2, NR1D1, NR1D2, NR1H2, NR1H3, NR1H4, NR1H5P, NR1I2, NR1I3, NR2C1, NR2C2, NR2C2AP, NR2E1, NR2E3, NR2F1, NR2F1-AS1, NR2F2, NR2F2-AS1, NR2F6,
NR3C1, NR3C1P1, NR3C2, NR4A1, NR4A2, NR4A3, NR5A1, NR5A2, NR6A1, NRAD1, NRARP, NRAS, NRAV, NRBF2, NRBP1, NRBP2, NRCAM, NRDC, NRDE2, NREP, NREP-AS1, NREPP1, NREPP2, NRF1, NRG1,
NRG1-IT3, NRG2, NRG3, NRG4, NRGN, NRIP1, NRIP3, NRIP3-DT, NRL, NRM, NRN1, NRN1L, NRP1, NRP2, NRSN1, NRSN2, NRSN2-AS1, NRTN, NRXN1, NRXN1-DT, NRXN2, NRXN3, NRXN3-AS2, NSA2, NSD1,
NSD2, NSD3, NSDHL, NSF, NSFL1C, NSG2, NSL1, NSMAF, NSMCE1, NSMCE1-DT, NSMCE2, NSMCE3, NSMCE4A, NSMF, NSRP1, NSUN2, NSUN3, NSUN4, NSUN5, NSUN5P2, NSUN6, NSUN7, NT5C, NT5C1A, NT5C1B,
NT5C2, NT5C3A, NT5C3B, NT5DC1, NT5DC2, NT5DC3, NT5DC4, NT5E, NT5M, NTAN1, NTAN1P2, NTAN1P3, NTAQ1, NTF3, NTF4, NTHL1, NTM, NTM-AS3, NTMT1, NTMT2, NTN1, NTN3, NTN4, NTNG1, NTNG2,
NTPCR, NTRK1, NTRK2, NTRK3, NTRK3-AS1, NUAK1, NUAK2, NUB1, NUBP1, NUBP2, NUBPL, NUCB1, NUCB1-AS1, NUCB2, NUCKS1, NUCLEOLIN, NUDC, NUDCD1, NUDCD2, NUDCD3, NUDT1, NUDT11, NUDT12, NUDT13, NUDT14,
NUDT15, NUDT16, NUDT16-DT, NUDT16L1, NUDT16L2P, NUDT17, NUDT18, NUDT19, NUDT19P5, NUDT2, NUDT21, NUDT22, NUDT3, NUDT4, NUDT5, NUDT6, NUDT7, NUDT8, NUDT9, NUF2, NUFIP1, NUFIP2, NUMA1, NUMA1-AS1, NUMBL,
NUP107, NUP133, NUP153, NUP155, NUP160, NUP188, NUP205, NUP210, NUP210L, NUP210P1, NUP214, NUP35, NUP37, NUP42, NUP43, NUP50, NUP50-DT, NUP54, NUP58, NUP62, NUP62CL, NUP85, NUP88, NUP93, NUP93-DT,
NUP98, NUPR1, NUPR2, NUS1, NUSAP1, NUTF2, NUTM1, NUTM2A-AS1, NUTM2B-AS1, NVL, NWD1, NWD2, NXF1, NXN, NXNL2, NXPE1, NXPE3, NXPH1, NXPH2, NXPH3, NXPH4, NXT1, NXT2, NYAP1, NYNRIN,
NYX, OAF, OARD1, OAS1, OAS3, OASL, OAT, OAZ1, OAZ2, OAZ3, OBI1, OBSCN, OBSCN-AS1, OBSL1, OCEL1, OCIAD1, OCIAD2, OCLN, OCM, OCRL, ODAD1, ODAD2, ODAD3, ODAD4, ODAM,
ODAPH, ODC1, ODF1, ODF2, ODF2L, ODR4, OFD1, OFD1P17, OGA, OGDH, OGDHL, OGFOD1, OGFOD2, OGFOD3, OGFR, OGFR-AS1, OGFRL1, OGG1, OGN, OGT, OIP5, OIP5-AS1, OLA1, OLA1P2, OLAH,
OLFM1, OLFM2, OLFML2A, OLFML2B, OLFML3, OLIG1, OLIG3, OLMALINC, OLR1, OMA1, ONECUT1, ONECUT2, OOEP, OPA1, OPA3, OPCML-IT1, OPHN1, OPLAH, OPN1LW, OPN3, OPN4, OPN5, OPRK1, OPRL1, OPRM1,
OPTC, OPTN, OR10B1P, OR10G2, OR10V3P, OR10X1, OR13C2, OR13C5, OR13E1P, OR1F1, OR1F12P, OR1J2, OR1K1, OR1X1P, OR1X5P, OR2A12, OR2A7, OR2G1P, OR2G3, OR2I1, OR2L2, OR2M2, OR2Q1P, OR2Y1, OR3A4P,
OR4A18P, OR4K1, OR4K13, OR4K15, OR4K5, OR51B3P, OR51C4P, OR51E2, OR51F2, OR52E3P, OR52M2P, OR5AK1P, OR5AR1, OR5BN1P, OR5C1, OR5H5P, OR5M6P, OR6B3, OR6T1, OR7E106P, OR7E14P, OR7E158P, OR7E28P, OR7E29P, OR7E46P,
OR7E47P, OR7E85BP, OR8D4, OR8G3, ORAI1, ORAI2, ORAI3, ORC1, ORC2, ORC3, ORC4, ORC5, ORC6, ORM1, ORM2, ORMDL1, ORMDL2, ORMDL3, OS9, OSBP, OSBP2, OSBPL10, OSBPL11, OSBPL1A, OSBPL3,
OSBPL5, OSBPL6, OSBPL7, OSBPL8, OSBPL9, OSCAR, OSCP1, OSER1, OSER1-DT, OSGEP, OSGEPL1, OSGEPL1-AS1, OSGIN1, OSGIN2, OSM, OSMR, OSR1, OSR2, OST4, OSTC, OSTCP2, OSTF1, OSTM1, OSTN, OTOA,
OTOAP1, OTOF, OTOP2, OTOR, OTUB1, OTUB2, OTUD1, OTUD3, OTUD4, OTUD5, OTUD6B, OTUD6B-AS1, OTUD7A, OTUD7B, OTULIN, OTULIN-DT, OTULINL, OTX1, OVCA2, OVCH1, OVGP1, OVOL1, OVOL1-AS1, OVOL2, OVOS2P,
OXA1L, OXA1L-DT, OXCT1, OXCT2, OXCT2P1, OXGR1, OXLD1, OXNAD1, OXR1, OXSM, OXSR1, OXT, OXTR, P2RX1, P2RX4, P2RX5, P2RX6, P2RX7, P2RY1, P2RY10, P2RY12, P2RY2, P2RY6, P2RY8, P3H1,
P3H2, P3H2-AS1, P3H3, P3H4, P4HA1, P4HA2, P4HA3, P4HA3-AS1, P4HB, P4HTM, PA2G4, PAAF1, PABIR1, PABIR2, PABIR3, PABPC1, PABPC1L, PABPC4, PABPC4L, PABPC5, PABPC5-AS1, PABPN1, PACC1, PACRG, PACRG-AS1,
PACRGL, PACS1, PACS2, PACSIN1, PACSIN2, PACSIN3, PADI1, PADI2, PADI4, PAEP, PAF1, PAFAH1B1, PAFAH1B2, PAFAH1B3, PAFAH2, PAG1, PAGE1, PAGE4, PAH, PAICS, PAIP1, PAIP2, PAIP2B, PAK1, PAK1IP1,
PAK2, PAK3, PAK4, PAK5, PALB2, PALD1, PALLD, PALM, PALM2, PALM2AKAP2, PALM2AKAP2-AS1, PALM3, PALMD, PALS1, PALS2, PAM, PAM16, PAMR1, PAN2, PAN3, PANK1, PANK1-AS1, PANK2, PANK3, PANK4,
PANO1, PANX1, PANX2, PAOX, PAPOLA, PAPOLG, PAPSS1, PAPSS2, PAQR3, PAQR4, PAQR5, PAQR5-DT, PAQR6, PAQR8, PAQR9, PAQR9-AS1, PARAIL, PARD3, PARD3B, PARD6A, PARD6B, PARD6G, PARD6G-AS1, PARG, PARGP1,
PARK7, PARK7P1, PARL, PARM1, PARN, PARP1, PARP10, PARP11, PARP12, PARP14, PARP16, PARP2, PARP3, PARP4, PARP6, PARP8, PARP9, PARPBP, PARS2, PART1, PARVA, PARVB, PARVG, PASK, PATJ,
PATL1, PATL1-DT, PATL2, PATZ1, PAWR, PAWRP1, PAX1, PAX2, PAX5, PAX6, PAX8, PAX8-AS1, PAX9, PAXBP1, PAXBP1-AS1, PAXIP1, PAXIP1-DT, PBDC1, PBK, PBLD, PBRM1, PBX1, PBX1-AS1, PBX2, PBX3,
PBX4, PBXIP1, PC, PCAT19, PCAT7, PCBD1, PCBD2, PCBP1, PCBP1-AS1, PCBP2, PCBP2P3, PCBP3, PCBP4, PCCA, PCCB, PCDH1, PCDH10, PCDH10-DT, PCDH11X, PCDH11Y, PCDH12, PCDH15, PCDH17, PCDH18, PCDH19,
PCDH7, PCDH8, PCDH9, PCDHA1, PCDHA4, PCDHA8, PCDHAC1, PCDHAC2, PCDHB10, PCDHB13, PCDHB15, PCDHB16, PCDHB2, PCDHB3, PCDHB4, PCDHB7, PCDHB8, PCDHB9, PCDHGA1, PCDHGA11, PCDHGA2, PCDHGA6, PCDHGA7, PCDHGB1, PCDHGB4,
PCDHGB6, PCDHGB7, PCDHGC3, PCDHGC4, PCED1A, PCED1B, PCF11, PCGEM1, PCGF1, PCGF2, PCGF3, PCGF3-AS1, PCGF3-AS2, PCGF5, PCGF6, PCID2, PCIF1, PCK1, PCK2, PCLAF, PCLO, PCM1, PCMT1, PCMTD1, PCMTD2,
PCNA, PCNP, PCNT, PCNX1, PCNX2, PCNX3, PCNX4, PCNX4-DT, PCOLCE, PCOLCE-AS1, PCOLCE2, PCOTH, PCP4, PCP4L1, PCSK1, PCSK1N, PCSK2, PCSK4, PCSK5, PCSK6, PCSK6-AS1, PCSK7, PCSK9, PCTP, PCYOX1,
PCYOX1L, PCYT1A, PCYT1B, PCYT2, PDAP1, PDCD1, PDCD10, PDCD11, PDCD1LG2, PDCD2, PDCD2L, PDCD4, PDCD5, PDCD6, PDCD6IP, PDCD6IPP1, PDCD6IPP2, PDCD7, PDCL, PDCL2P2, PDCL3, PDCL3P6, PDCL3P7, PDE11A, PDE11A-AS1,
PDE1A, PDE1B, PDE1C, PDE2A, PDE2A-AS1, PDE3A, PDE3B, PDE4A, PDE4B, PDE4C, PDE4D, PDE4D-AS1, PDE4DIP, PDE4DIPP6, PDE5A, PDE6B, PDE6D, PDE6G, PDE7A, PDE7B, PDE7B-AS1, PDE8A, PDE9A, PDE9A-AS1, PDF,
PDGFA, PDGFB, PDGFC, PDGFD, PDGFRA, PDGFRB, PDGFRL, PDHA1, PDHB, PDHX, PDIA2, PDIA3, PDIA4, PDIA5, PDIA6, PDIK1L, PDK1, PDK2, PDK3, PDK4, PDLIM1, PDLIM2, PDLIM3, PDLIM4, PDLIM5,
PDLIM7, PDP1, PDP2, PDPK1, PDPR, PDPR2P, PDRG1, PDS5A, PDS5B, PDSS1, PDSS2, PDX1, PDXDC1, PDXDC2P, PDXDC2P-NPIPB14P, PDXK, PDXP, PDXP-DT, PDYN, PDYN-AS1, PDZD11, PDZD2, PDZD4, PDZD7, PDZD8,
PDZD9, PDZK1, PDZK1IP1, PDZRN3, PDZRN4, PEA15, PEAK1, PEAK3, PEBP1, PEBP4, PECAM1, PECR, PEDS1, PEDS1-UBE2V1, PEF1, PEG10, PEG13, PEG3, PELATON, PELI1, PELI2, PELI3, PELO, PELO-AS1, PELP1,
PELP1-DT, PEMT, PENK, PEPD, PER1, PER2, PER3, PERM1, PERP, PES1, PET100, PET117, PEX1, PEX10, PEX11A, PEX11B, PEX11G, PEX12, PEX13, PEX14, PEX16, PEX19, PEX2, PEX26, PEX3,
PEX39, PEX5, PEX5L, PEX5L-AS2, PEX6, PEX7, PFAS, PFDN1, PFDN2, PFDN4, PFDN5, PFDN6, PFKFB1, PFKFB2, PFKFB3, PFKFB3-AS1, PFKFB4, PFKL, PFKM, PFKP, PFKP-DT, PFN1, PFN2, PFN3, PFN4,
PGAM1, PGAM1P13, PGAM1P5, PGAM2, PGAM5, PGAP1, PGAP2, PGAP3, PGAP4, PGAP6, PGBD1, PGBD2, PGBD4, PGBD5, PGC, PGCKA1, PGD, PGF, PGGHG, PGGT1B, PGK1, PGLS, PGLS-DT, PGLYRP1, PGLYRP2,
PGM1, PGM2, PGM2L1, PGM3, PGM5, PGP, PGPEP1, PGPEP1L, PGR, PGRMC1, PGRMC2, PGS1, PHACTR1, PHACTR2, PHACTR3, PHACTR4, PHAF1, PHAX, PHB1, PHB2, PHC1, PHC2, PHC3, PHETA1, PHF1,
PHF10, PHF11, PHF12, PHF13, PHF14, PHF19, PHF2, PHF20, PHF20L1, PHF21A, PHF21B, PHF23, PHF24, PHF3, PHF5A, PHF6, PHF7, PHF8, PHGDH, PHIP, PHKA1, PHKA2, PHKB, PHKG1, PHKG2,
PHLDA1, PHLDA1-AS1, PHLDA2, PHLDA3, PHLDB1, PHLDB2, PHLDB3, PHLPP1, PHLPP2, PHOSPHO1, PHOSPHO2, PHOX2B, PHOX2B-AS1, PHPT1, PHRF1, PHTF1, PHTF2, PHYH, PHYHD1, PHYHIP, PHYHIPL, PHYKPL, PI16, PI4K2A, PI4K2B,
PI4KA, PI4KAP1, PI4KB, PIANP, PIAS1, PIAS2, PIAS3, PIAS4, PIBF1, PICALM, PICART1, PICK1, PID1, PIDD1, PIERCE1, PIERCE2, PIEZO1, PIEZO2, PIF1, PIGA, PIGB, PIGBOS1, PIGC, PIGF, PIGG,
PIGH, PIGK, PIGL, PIGM, PIGN, PIGO, PIGO-AS1, PIGP, PIGQ, PIGR, PIGS, PIGT, PIGU, PIGV, PIGW, PIGX, PIGY, PIGZ, PIH1D1, PIH1D2, PIK3AP1, PIK3C2A, PIK3C2B, PIK3C2G, PIK3C3,
PIK3CA, PIK3CA-DT, PIK3CB, PIK3CD, PIK3CD-AS2, PIK3CG, PIK3IP1, PIK3R1, PIK3R2, PIK3R3, PIK3R4, PIK3R5, PIK3R5-DT, PIKFYVE, PILRA, PILRB, PIM1, PIM2, PIM3, PIMREG, PIN1, PIN1-DT, PIN4, PINK1, PINX1,
PIP4K2A, PIP4K2B, PIP4K2C, PIP4P1, PIP4P2, PIP5K1A, PIP5K1B, PIP5K1C, PIP5KL1, PIPOX, PIR, PISD, PITHD1, PITPNA, PITPNA-AS1, PITPNB, PITPNC1, PITPNM1, PITPNM2, PITPNM3, PITRM1, PITRM1-AS1, PITX1, PITX1-AS1, PITX2,
PITX3, PIWIL2, PIWIL4, PIWIL4-AS1, PJA1, PJA2, PJVK, PKD1, PKD1-AS1, PKD1L2, PKD1P2, PKD1P3, PKD1P5, PKD1P6, PKD2, PKD2L2, PKDCC, PKHD1, PKHD1-AS1, PKHD1L1, PKIA, PKIB, PKIG, PKLR, PKM,
PKMYT1, PKN1, PKN2, PKN3, PKNOX1, PKNOX2, PKNOX2-DT, PKP1, PKP2, PKP3, PKP4, PKP4-AS1, PLA2G12A, PLA2G12B, PLA2G15, PLA2G2A, PLA2G2E, PLA2G3, PLA2G4B, PLA2G4C, PLA2G4D, PLA2G4E-AS1, PLA2G4F, PLA2G6, PLA2G7,
PLA2R1, PLAA, PLAAT1, PLAAT3, PLAAT4, PLAAT5, PLAC1, PLAC8, PLAC9, PLAC9P1, PLAG1, PLAGL1, PLAGL2, PLAT, PLAU, PLAUR, PLBD1, PLBD1-AS1, PLBD2, PLCB2, PLCB3, PLCB4, PLCD1, PLCD3, PLCE1,
PLCE1-AS2, PLCG1, PLCG1-AS1, PLCH1, PLCH2, PLCL1, PLCL2, PLCXD1, PLCXD2, PLCXD3, PLCZ1, PLD1, PLD2, PLD3, PLD4, PLD5, PLD6, PLEC, PLEK, PLEK2, PLEKHA1, PLEKHA2, PLEKHA3, PLEKHA4, PLEKHA5,
PLEKHA6, PLEKHA7, PLEKHA8, PLEKHA8P1, PLEKHB1, PLEKHB2, PLEKHD1, PLEKHF1, PLEKHF2, PLEKHG1, PLEKHG2, PLEKHG3, PLEKHG4, PLEKHG4B, PLEKHG5, PLEKHG6, PLEKHH1, PLEKHH2, PLEKHH3, PLEKHJ1, PLEKHM1, PLEKHM1P1, PLEKHM2, PLEKHM3, PLEKHN1,
PLEKHO1, PLEKHO2, PLG, PLGRKT, PLIN1, PLIN2, PLIN3, PLIN5, PLK1, PLK2, PLK3, PLK4, PLK5, PLLP, PLN, PLOD1, PLOD2, PLOD3, PLP2, PLPBP, PLPP1, PLPP2, PLPP3, PLPP5, PLPP6,
PLPP7, PLPPR1, PLPPR2, PLPPR3, PLPPR5, PLRG1, PLS1, PLS3, PLSCR1, PLSCR2, PLSCR3, PLSCR4, PLSCR5, PLTP, PLXDC1, PLXDC2, PLXNA2, PLXNA3, PLXNB1, PLXNB2, PLXNB3, PLXNC1, PLXND1, PM20D2, PMAIP1,
PMEL, PMEPA1, PMF1, PMF1-BGLAP, PMFBP1, PML, PMM1, PMP22, PMPCA, PMPCB, PMS1, PMS2, PMS2CL, PMS2P3, PMS2P4, PMVK, PNCK, PNISR, PNKD, PNKP, PNLIPRP1, PNMA1, PNMA3, PNMA5, PNMA6E,
PNMA8A, PNMA8C, PNMT, PNN, PNN-AS1, PNO1, PNOC, PNP, PNPLA1, PNPLA2, PNPLA3, PNPLA4, PNPLA5, PNPLA6, PNPLA7, PNPLA8, PNPO, PNPT1, PNRC1, PNRC1-DT, PNRC2, POC1A, POC1B-GALNT4, POC5, PODNL1,
PODXL, PODXL2, POFUT1, POFUT2, POFUT3, POFUT4, POGK, POGLUT1, POGLUT2, POGLUT3, POGZ, POLA1, POLA2, POLB, POLD1, POLD2, POLD3, POLD4, POLDIP2, POLDIP3, POLE, POLE2, POLE3, POLE4, POLE4P1,
POLG, POLG-DT, POLG2, POLH, POLI, POLK, POLL, POLM, POLN, POLQ, POLR1A, POLR1B, POLR1C, POLR1E, POLR1F, POLR1G, POLR1H, POLR1HASP, POLR2B, POLR2C, POLR2D, POLR2E, POLR2F, POLR2F-AS1, POLR2G,
POLR2H, POLR2I, POLR2J, POLR2J2, POLR2J2-UPK3BL1, POLR2J3-UPK3BL2, POLR2J4, POLR2K, POLR2L, POLR2LP1, POLR2M, POLR3A, POLR3B, POLR3C, POLR3D, POLR3E, POLR3F, POLR3G, POLR3GL, POLR3H, POLR3K, POLRMT, POM121, POM121C, POM121L2,
POMGNT1, POMGNT2, POMK, POMP, POMT1, POMT2, POMZP3, PON2, PON3, POP1, POP4, POP5, POP7, POPDC2, POPDC3, POR, PORCN, PORCN-DT, POT1, POTEF, POTEH, POU1F1, POU2AF1, POU2AF3, POU2F1,
POU2F2, POU2F3, POU3F1, POU3F2, POU4F1, POU5F1, POU6F1, POU6F2, POU6F2-AS1, PPA1, PPA2, PPAN, PPAN-P2RY11, PPARA, PPARD, PPARG, PPARGC1A, PPARGC1B, PPAT, PPATP1, PPCDC, PPCS, PPDPF, PPEF1, PPEF2,
PPFIA1, PPFIA2, PPFIA2-AS2, PPFIA3, PPFIA4, PPFIBP1, PPFIBP2, PPHLN1, PPIA, PPIAP17, PPIAP30, PPIAP46, PPIAP48, PPIAP63, PPIAP68, PPIB, PPIC, PPID, PPIE, PPIEL, PPIF, PPIG, PPIH, PPIL2, PPIL3,
PPIL4, PPIL6, PPIP5K2, PPL, PPM1A, PPM1B, PPM1D, PPM1E, PPM1F, PPM1G, PPM1H, PPM1J, PPM1K, PPM1K-DT, PPM1L, PPM1M, PPM1N, PPME1, PPOX, PPP1CA, PPP1CB, PPP1CC, PPP1R10, PPP1R11, PPP1R12A,
PPP1R12A-AS1, PPP1R12B, PPP1R12C, PPP1R13B, PPP1R13B-DT, PPP1R13L, PPP1R14A, PPP1R14B, PPP1R14B-AS1, PPP1R14C, PPP1R15A, PPP1R15B, PPP1R16A, PPP1R16B, PPP1R18, PPP1R1B, PPP1R1C, PPP1R2, PPP1R21, PPP1R26, PPP1R26-AS1, PPP1R27, PPP1R2C, PPP1R35, PPP1R35-AS1,
PPP1R36, PPP1R37, PPP1R3B, PPP1R3C, PPP1R3D, PPP1R3E, PPP1R3F, PPP1R3G, PPP1R42, PPP1R7, PPP1R8, PPP1R9A, PPP1R9B, PPP2CA, PPP2CB, PPP2R1A, PPP2R1B, PPP2R2A, PPP2R2B, PPP2R2C, PPP2R2D, PPP2R3A, PPP2R3B, PPP2R3C, PPP2R5A,
PPP2R5B, PPP2R5C, PPP2R5D, PPP2R5E, PPP3CA, PPP3CA-DT, PPP3CB, PPP3CB-AS1, PPP3CC, PPP3R1, PPP4C, PPP4R1, PPP4R2, PPP4R3A, PPP4R3B, PPP4R3B-DT, PPP4R4, PPP5C, PPP5D1P, PPP6C, PPP6R1, PPP6R2, PPP6R3, PPRC1, PPT1,
PPT2, PPT2-EGFL8, PPTC7, PPWD1, PPY, PQBP1, PRAC1, PRAC2, PRADC1, PRAF2, PRAG1, PRAME, PRAME-AS, PRANCR, PRAP1, PRB3, PRB4, PRC1, PRCC, PRCD, PRCP, PRCPP1, PRDM1, PRDM10, PRDM10-DT,
PRDM11, PRDM14, PRDM15, PRDM16, PRDM16-DT, PRDM2, PRDM4, PRDM6, PRDM8, PRDM9, PRDX1, PRDX2, PRDX3, PRDX4, PRDX5, PRDX6, PREB, PRECSIT, PRELID1, PRELID2, PRELID3A, PRELID3B, PRELID3BP5, PREP, PREPL,
PREX1, PREX2, PRG4, PRH1, PRH1-PRR4, PRICKLE1, PRICKLE2, PRICKLE2-AS1, PRICKLE2-AS3, PRICKLE2-DT, PRICKLE3, PRIM1, PRIM2, PRIMA1, PRIMPOL, PRKAA1, PRKAA2, PRKAB1, PRKAB1-AS1, PRKAB2, PRKACA, PRKACB, PRKAG1, PRKAG2, PRKAG2-AS2,
PRKAR1A, PRKAR1B, PRKAR1B-AS2, PRKAR2A, PRKAR2A-AS1, PRKAR2B, PRKCA, PRKCB, PRKCD, PRKCE, PRKCG, PRKCH, PRKCH-AS1, PRKCI, PRKCQ, PRKCQ-AS1, PRKCSH, PRKCZ, PRKCZ-DT, PRKD1, PRKD2, PRKD3, PRKD3-DT, PRKDC, PRKG1,
PRKG1-AS1, PRKG2, PRKG2-AS1, PRKN, PRKRA, PRKRIP1, PRKX, PRKY, PRLH, PRLHR, PRLR, PRM1, PRM2, PRM3, PRMT1, PRMT2, PRMT2IP, PRMT3, PRMT5, PRMT5-DT, PRMT6, PRMT7, PRMT9, PRNCR1, PRND,
PRNP, PRNT, PRO1804, PROB1, PROC, PROCA1, PROCR, PRODH2, PRODHLP, PROK2, PROKR1, PROM1, PROM2, PRORP, PRORSD1P, PROS1, PROSER1, PROSER2, PROSER2-AS1, PROSER3, PROX1, PROX1-AS1, PROX2, PROZ, PRP4K,
PRPF18, PRPF19, PRPF3, PRPF31, PRPF38A, PRPF38B, PRPF39, PRPF39-DT, PRPF4, PRPF40A, PRPF40B, PRPF6, PRPF8, PRPH, PRPS1, PRPS1L1, PRPS2, PRPSAP1, PRPSAP2, PRR11, PRR11P1, PRR12, PRR13, PRR14, PRR14L,
PRR15, PRR15L, PRR16, PRR18, PRR23B, PRR27, PRR29, PRR29-AS1, PRR3, PRR36, PRR4, PRR5, PRR5-ARHGAP8, PRR5L, PRR7, PRRC1, PRRC2A, PRRC2B, PRRC2C, PRRG1, PRRG2, PRRG3, PRRG4, PRRT1, PRRT1B,
PRRT2, PRRT3, PRRT3-AS1, PRRT4, PRRX2, PRRX2-AS1, PRSS12, PRSS16, PRSS22, PRSS23, PRSS27, PRSS29P, PRSS3, PRSS30P, PRSS35, PRSS36, PRSS3P4, PRSS41, PRSS47P, PRSS48, PRSS51, PRSS56, PRSS8, PRTFDC1, PRTG,
PRUNE1, PRUNE2, PRX, PRXL2A, PRXL2B, PRXL2C, PSAP, PSAPL1, PSAT1, PSCA, PSD, PSD2-AS1, PSD3, PSD4, PSEN1, PSEN2, PSENEN, PSG6, PSG8, PSIP1, PSKH1, PSKH2, PSMA1, PSMA2, PSMA2P3,
PSMA3, PSMA3-AS1, PSMA4, PSMA5, PSMA6, PSMA7, PSMA8, PSMB1, PSMB10, PSMB2, PSMB3, PSMB3P2, PSMB4, PSMB5, PSMB6, PSMB7, PSMB8, PSMB8-AS1, PSMB9, PSMC1, PSMC2, PSMC3, PSMC3IP, PSMC4, PSMC5,
PSMC6, PSMD1, PSMD10, PSMD11, PSMD12, PSMD13, PSMD14, PSMD14-DT, PSMD2, PSMD3, PSMD4, PSMD5, PSMD6, PSMD6-AS1, PSMD6-AS2, PSMD7, PSMD7-DT, PSMD8, PSMD9, PSME1, PSME2, PSME2P3, PSME3, PSME3IP1, PSME4,
PSMF1, PSMG1, PSMG2, PSMG3, PSMG3-AS1, PSMG4, PSORS1C1, PSORS1C2, PSPC1, PSPH, PSRC1, PSTK, PSTPIP1, PSTPIP2, PTAFR, PTAR1, PTBP1, PTBP2, PTBP3, PTCD1, PTCD2, PTCD3, PTCH1, PTCH2, PTCHD4,
PTDSS1, PTDSS2, PTEN, PTENP1, PTENP1-AS, PTER, PTGDR, PTGDR2, PTGDS, PTGER1, PTGER2, PTGER3, PTGER4, PTGES, PTGES2, PTGES2-DT, PTGES3, PTGES3L, PTGES3L-AARSD1, PTGFRN, PTGIS, PTGR1, PTGR2, PTGR3, PTGS2,
PTH1R, PTH2R, PTHLH, PTK2, PTK2B, PTK6, PTK7, PTMA, PTMS, PTOV1, PTOV1-AS1, PTP4A1, PTP4A2, PTP4A3, PTPA, PTPDC1, PTPMT1, PTPN1, PTPN11, PTPN12, PTPN13, PTPN14, PTPN18, PTPN2, PTPN21,
PTPN22, PTPN23, PTPN23-DT, PTPN3, PTPN4, PTPN6, PTPN7, PTPN9, PTPRA, PTPRB, PTPRC, PTPRD, PTPRD-DT, PTPRE, PTPRF, PTPRG, PTPRG-AS1, PTPRH, PTPRJ, PTPRK, PTPRM, PTPRN, PTPRN2, PTPRO, PTPRQ,
PTPRR, PTPRS, PTPRU, PTPRZ1, PTRH1, PTRH2, PTRHD1, PTS, PTTG1, PTTG1IP, PUDP, PUF60, PUM1, PUM2, PUM3, PURA, PURB, PURG, PURPL, PUS1, PUS10, PUS3, PUS7, PUS7L, PUSL1,
PVALB, PVALEF, PVR, PVRIG, PVT1, PWP1, PWP2, PWRN2, PWWP2A, PWWP2B, PWWP3A, PWWP3B, PXDC1, PXDN, PXDNL, PXK, PXMP2, PXMP4, PXN, PXN-AS1, PXT1, PXYLP1, PYCARD, PYCARD-AS1, PYCR1,
PYCR2, PYCR3, PYDC2, PYGB, PYGL, PYGO1, PYGO2, PYM1, PYROXD1, PYROXD2, PYURF, PYY, QARS1, QDPR, QKI, QNG1, QPCT, QPCTL, QPRT, QRFP, QRFPR, QRICH1, QRSL1, QSER1, QSOX1,
QSOX2, QTGAL, QTMAN, QTRT1, QTRT2, R3HCC1, R3HCC1L, R3HDM1, R3HDM2, R3HDM2-DT, R3HDM4, R3HDML, R3HDML-AS1, RAB10, RAB11A, RAB11B, RAB11B-AS1, RAB11FIP1, RAB11FIP2, RAB11FIP3, RAB11FIP4, RAB11FIP5, RAB12, RAB13, RAB14,
RAB15, RAB17, RAB17-DT, RAB18, RAB19, RAB1A, RAB1B, RAB20, RAB21, RAB22A, RAB23, RAB24, RAB25, RAB26, RAB27A, RAB27B, RAB28, RAB29, RAB2A, RAB2B, RAB30, RAB30-DT, RAB31, RAB32, RAB33A,
RAB33B, RAB33B-AS1, RAB34, RAB35, RAB35-AS1, RAB36, RAB37, RAB38, RAB39A, RAB39B, RAB3A, RAB3C, RAB3D, RAB3GAP1, RAB3GAP2, RAB3IL1, RAB3IP, RAB3IP-DT, RAB40B, RAB40C, RAB42, RAB43, RAB4A, RAB4A-AS1, RAB4B,
RAB5A, RAB5B, RAB5C, RAB5IF, RAB6A, RAB6B, RAB6C-AS1, RAB6D, RAB7A, RAB8A, RAB8B, RAB9A, RAB9B, RAB9BP1, RABAC1, RABEP1, RABEP2, RABEPK, RABGAP1, RABGAP1L, RABGAP1L-DT, RABGEF1, RABGGTA, RABGGTB, RABIF,
RABL2A, RABL2B, RABL3, RABL6, RAC1, RAC3, RACGAP1, RACK1, RAD1, RAD17, RAD18, RAD21, RAD21-AS1, RAD21L1, RAD23A, RAD23B, RAD50, RAD51, RAD51-AS1, RAD51AP1, RAD51AP2, RAD51B, RAD51C, RAD51D, RAD52,
RAD54B, RAD54L, RAD9A, RAD9B, RADIL, RADX, RAE1, RAET1E, RAET1E-AS1, RAET1G, RAET1K, RAET1L, RAET1M, RAF1, RAG1, RAG2, RAI1, RAI14, RAI2, RALA, RALB, RALBP1, RALGAPA1, RALGAPA1P1, RALGAPA2,
RALGAPB, RALGDS, RALGPS1, RALGPS2, RALY, RALYL, RAMAC, RAMACL, RAMP1, RAMP2, RAMP2-AS1, RAN, RANBP1, RANBP10, RANBP17, RANBP2, RANBP3, RANBP3-DT, RANBP3L, RANBP6, RANBP9, RANGAP1, RANGRF, RAP1A, RAP1B,
RAP1GAP, RAP1GAP2, RAP1GAP2-AS1, RAP1GDS1, RAP2A, RAP2B, RAP2C, RAP2C-AS1, RAP2CP1, RAPGEF1, RAPGEF2, RAPGEF3, RAPGEF4, RAPGEF5, RAPGEF6, RAPGEFL1, RAPH1, RARA, RARA-AS1, RARB, RARG, RARRES2, RARS1, RARS2, RASA1,
RASA2, RASA3, RASA4, RASA4B, RASAL1, RASAL2, RASAL2-AS1, RASAL3, RASD1, RASD2, RASEF, RASGEF1A, RASGEF1B, RASGEF1C, RASGRF1, RASGRF2, RASGRP1, RASGRP2, RASGRP3, RASGRP4, RASIP1, RASL10A, RASL10B, RASL11A, RASL11B,
RASSF1, RASSF1-AS1, RASSF10, RASSF2, RASSF3, RASSF3-AS1, RASSF4, RASSF5, RASSF6, RASSF7, RASSF8, RASSF8-AS1, RAVER1, RAVER2, RB1, RB1-DT, RB1CC1, RBAK, RBAK-RBAKDN, RBBP4, RBBP5, RBBP6, RBBP7, RBBP8, RBBP8NL,
RBBP9, RBCK1, RBFA, RBFOX2, RBFOX3, RBIS, RBKS, RBL1, RBL2, RBM10, RBM11, RBM12, RBM12B, RBM12B-DT, RBM14, RBM14-RBM4, RBM15, RBM15-AS1, RBM15B, RBM17, RBM18, RBM19, RBM20, RBM22, RBM23,
RBM24, RBM25, RBM26, RBM26-AS1, RBM27, RBM27-POU4F3, RBM28, RBM3, RBM33, RBM33-DT, RBM34, RBM38, RBM39, RBM4, RBM41, RBM42, RBM43, RBM45, RBM46-AS1, RBM47, RBM48, RBM4B, RBM5, RBM6, RBM7,
RBM8A, RBMS1, RBMS2, RBMS3, RBMS3-AS3, RBMX, RBMX2, RBMX2P1, RBMXL1, RBP1, RBP2, RBP4, RBPJ, RBPJL, RBPMS, RBPMS-AS1, RBSN, RBX1, RC3H1, RC3H1-DT, RC3H2, RCAN1, RCAN2, RCAN2-DT, RCAN3,
RCBTB1, RCBTB2, RCC1, RCC1L, RCC2, RCC2-AS1, RCCD1, RCE1, RCHY1, RCL1, RCN1, RCN2, RCN3, RCOR1, RCOR2, RCOR3, RD3, RDH10, RDH10-AS1, RDH11, RDH13, RDH14, RDH5, RDM1, RDM1P5,
RDX, REC114, REC8, RECK, RECQL, RECQL4, RECQL5, REELD1, REEP1, REEP2, REEP3, REEP4, REEP5, REEP6, REG4, REL, REL-DT, RELA, RELB, RELCH, RELL1, RELL2, RELN, RELT, REM2,
REN, REPIN1, REPIN1-AS1, REPS1, REPS2, RER1, RERE, RERG, RERG-AS1, RERGL, RESF1, RESP18, REST, RET, RETREG1, RETREG1-AS1, RETREG2, RETREG3, RETSAT, REV1, REV3L, REX1BD, REXO1, REXO2, REXO4,
REXO5, RF02164, RFC1, RFC2, RFC3, RFC4, RFC5, RFESD, RFFL, RFK, RFNG, RFPL2, RFPL3, RFT1, RFTN1, RFWD3, RFX1, RFX2, RFX2-AS1, RFX3, RFX4, RFX5, RFX5-AS1, RFX6, RFX7,
RFXANK, RFXAP, RGCC, RGL1, RGL2, RGL3, RGL4, RGMA, RGMB, RGMB-AS1, RGN, RGP1, RGPD1, RGPD2, RGPD8, RGR, RGS1, RGS10, RGS12, RGS14, RGS16, RGS17, RGS19, RGS2, RGS20,
RGS22, RGS3, RGS4, RGS5, RGS6, RGS7, RGS7BP, RGS9, RGS9BP, RGSL1, RHAG, RHBDD1, RHBDD2, RHBDD3, RHBDF1, RHBDF2, RHBDL1, RHBDL2, RHBG, RHCE, RHCG, RHEB, RHEBL1, RHEX, RHNO1,
RHOA, RHOB, RHOBTB1, RHOBTB2, RHOBTB2-AS1, RHOBTB3, RHOC, RHOD, RHOF, RHOG, RHOH, RHOJ, RHOQ, RHOT1, RHOT2, RHOU, RHOV, RHOXF1-AS1, RHOXF1P1, RHPN1, RHPN1-AS1, RHPN2, RIBC1, RIBC2, RIC1,
RIC3, RIC3-DT, RIC8A, RIC8B, RICTOR, RIDA, RIF1, RIGI, RIIAD1, RILP, RILPL1, RILPL2, RIMBP2, RIMKLA, RIMKLB, RIMOC1, RIMS1, RIMS2, RIMS3, RIMS4, RIN1, RIN2, RIN3, RING1, RINL,
RINT1, RIOK1, RIOK2, RIOK3, RIOX1, RIOX2, RIPK1, RIPK2, RIPK4, RIPOR1, RIPOR2, RIPOR3, RIPOR3-AS1, RIT1, RITA1, RLBP1, RLF, RLIG1, RLIM, RLIMP1, RLN1, RLN2, RLN3, RMC1, RMDN1,
RMDN2, RMDN3, RMI1, RMI2, RMND1, RMND5A, RMND5B, RMP24, RMP64, RMRP, RMRPP5, RMST, RN7SK, RN7SKP107, RN7SKP11, RN7SKP114, RN7SKP117, RN7SKP119, RN7SKP127, RN7SKP130, RN7SKP134, RN7SKP152, RN7SKP167, RN7SKP172, RN7SKP175,
RN7SKP192, RN7SKP193, RN7SKP194, RN7SKP2, RN7SKP210, RN7SKP216, RN7SKP22, RN7SKP23, RN7SKP231, RN7SKP270, RN7SKP276, RN7SKP297, RN7SKP35, RN7SKP38, RN7SKP42, RN7SKP50, RN7SKP68, RN7SKP80, RN7SKP89, RN7SKP92, RN7SL1, RN7SL105P, RN7SL146P, RN7SL160P, RN7SL174P,
RN7SL184P, RN7SL192P, RN7SL2, RN7SL209P, RN7SL211P, RN7SL236P, RN7SL244P, RN7SL258P, RN7SL284P, RN7SL299P, RN7SL3, RN7SL300P, RN7SL30P, RN7SL334P, RN7SL338P, RN7SL346P, RN7SL352P, RN7SL363P, RN7SL36P, RN7SL371P, RN7SL382P, RN7SL38P, RN7SL395P, RN7SL402P, RN7SL404P,
RN7SL417P, RN7SL41P, RN7SL426P, RN7SL429P, RN7SL444P, RN7SL446P, RN7SL44P, RN7SL452P, RN7SL454P, RN7SL45P, RN7SL464P, RN7SL471P, RN7SL473P, RN7SL480P, RN7SL483P, RN7SL494P, RN7SL513P, RN7SL519P, RN7SL521P, RN7SL523P, RN7SL525P, RN7SL549P, RN7SL556P, RN7SL557P, RN7SL58P,
RN7SL606P, RN7SL612P, RN7SL615P, RN7SL621P, RN7SL65P, RN7SL672P, RN7SL679P, RN7SL684P, RN7SL688P, RN7SL68P, RN7SL692P, RN7SL693P, RN7SL698P, RN7SL732P, RN7SL736P, RN7SL741P, RN7SL749P, RN7SL769P, RN7SL774P, RN7SL778P, RN7SL784P, RN7SL794P, RN7SL800P, RN7SL804P, RN7SL815P,
RN7SL832P, RN7SL863P, RNA5S12, RNA5S17, RNA5S6, RNA5S8, RNA5SP101, RNA5SP122, RNA5SP128, RNA5SP146, RNA5SP150, RNA5SP152, RNA5SP153, RNA5SP155, RNA5SP160, RNA5SP174, RNA5SP179, RNA5SP18, RNA5SP19, RNA5SP194, RNA5SP203, RNA5SP21, RNA5SP212, RNA5SP218, RNA5SP221
